Organism: Mus musculus
Source: MSigDB 2026.2.Mm, GO biological process

Members (5):
- Acadm (acyl-Coenzyme A dehydrogenase, medium chain)
- Aldh9a1 (aldehyde dehydrogenase 9, subfamily A1)
- Bbox1 (gamma-butyrobetaine hydroxylase 1)
- Shmt1 (serine hydroxymethyltransferase 1 (soluble))
- Slc25a45 (solute carrier family 25, member 45)

Gene set: GOBP_AMINO_ACID_BETAINE_BIOSYNTHETIC_PROCESS
amino-acid betaine biosynthetic process
Exact source: GO:0006578
